Compound: flumazenil
Species: Homo sapiens
Database: DSigDB
Evidence: PubChem bioassay activity

Targets (5):
- CYP1A2 (cytochrome P450 family 1 subfamily A member 2)
- CYP2C19 (cytochrome P450 family 2 subfamily C member 19): Potency 1.5849 uM
- EIF2AK3 (eukaryotic translation initiation factor 2 alpha kinase 3)
- IL1B (interleukin 1 beta)
- NFE2L2 (NFE2 like bZIP transcription factor 2): Potency 2.0596 uM; Potency 7.3078 uM
